Organism: Caenorhabditis elegans
Source: WormEnrichr library Phenotypes WormBase 2018
Set type: genes associated with a phenotype

Genes (16):
atp-2, C34E10.10, C34E10.12, daf-15, daf-9, ddb-1, F52C6.12, ints-6, let-363, let-504, let-52, let-60, let-70, nhr-23, ruvb-1, trd-1

Set: L3 arrest WBPhenotype:0000083
